Set: Whooping cough
Species: Homo sapiens
Database: Enrichr library Rare Diseases GeneRIF ARCHS4 Predictions
Set type: genes associated with a disease
Resource: https://www.ncbi.nlm.nih.gov/gene/about-generif

Genes (200):
LRRK2, CFHR5, FCER1G, CD68, APOC4-APOC2, ADA2, LAP3, GPR84, PTGS2, MAN2B1, AMPD3, XXBAC-BPG116M5.17, ARAP1, CD302, SLC15A3, GBP2, SLAMF7, PFKFB3, ORM2, FGL2, PTPRJ, RNF149, SERPINC1, TRIM25, ITIH3,
MAT1A, GK, IGF2R, LILRB4, TAP1, PLAUR, AOAH, ICAM1, SERPINA1, SLC22A1, TLR2, CTSZ, PARP14, FCGR2C, CYP4F3, SIGLEC9, CD163, PLEKHO2, HCK, C2, ACSL1, ARG1, SQOR, CEBPB, TNFAIP2,
AMBP, TYMP, HNMT, LRG1, NLRC4, OSCAR, TNIP1, LCP2, BCL6, ITIH1, HP, CD4, SIGLEC1, C8A, SBNO2, ORM1, IL17RA, TNFRSF1B, C4A, PILRA, TOM1, IL10RA, THEMIS2, PROC, STX11,
INHBC, PIK3R5, NOD2, C1S, CASP5, CCRL2, LILRB5, RP5-966M1.6, SECTM1, F2, TLR8, CD14, OGFRL1, ALB, CCR1, PTAFR, SIRPA, ITIH4, MX2, BCL3, CSF2RB, A2M, PRKCD, CYTH4, SDS,
ITGAX, TMEM127, SOCS3, SLC43A2, LILRB2, ADGRE2, IL13RA1, KNG1, IL1RN, AFM, C8B, BACH1, APOA5, ITM2B, APOBR, ASGR2, NCF2, MXD1, NPL, CPB2, AGXT, C1QB, CD274, LYN, SLC22A7,
CCR5, CYP27A1, VNN1, NAMPT, PIK3AP1, LITAF, APOC1, SLC2A2, FGL1, IL27, SOD2, AQP9, APCS, GRN, UGT2B4, MS4A7, TMBIM1, GAA, CSF1R, SELENOP, ITGAM, VNN2, CLEC7A, MGAT1, DPYS,
TRAF1, EHD1, LILRA6, TLR1, TPP1, FCGR1A, RNF19B, H6PD, CYP2C9, CHST15, C5AR1, SORL1, DHX58, C1QC, TNFSF10, ACSM5, PLXNC1, TEP1, UNC93B1, SLCO2B1, C3AR1, TREML4, ZC3H12A, MPEG1, CREG1,
CYBB, IL6R, NFKB1, SERPINF2, C1RL, PLG, FCGRT, CASP4, TBXAS1, APOH, DDX60L, CXCL16, C4BPA, EMILIN2, F5, APOL6, MMP19, PSAP, NINJ1, IFNGR2, FLVCR2, LILRB3, CTSS, CFB, PAH
